glutamate-cysteine ligase activity
Candida tropicalis MYA-3404, Gene Ontology annotations

Catalysis of the reaction: L-cysteine + L-glutamate + ATP = L-gamma-glutamyl-L-cysteine + ADP + 2 H+ + phosphate.

Identifier: GO:0004357
Parent terms: is a acid-amino acid ligase activity
Aspect: molecular function
Evidence codes: IEA electronic annotation

Genes annotated directly (1):
- GCS1 (glutamate--cysteine ligase): enables, IEA
